# Fetal Development-L2-Liver-Vascular Endothelial Cells

Organism: Homo sapiens
Source: Enrichr library Azimuth 2023
Set type: marker genes of a cell type
Resource: https://azimuth.hubmapconsortium.org/

Genes (9):
ACSM3, ALB, ATRNL1, CRHBP, EDA, PLPP3, RELN, SLC9A9, STAB2
